# osteogenesis imperfecta type 4

Organism: Homo sapiens
Source: Rat Genome Database disease ontology annotations
Evidence codes: IAGP association of genotype and phenotype; ISS sequence or structural similarity

An osteogenesis imperfecta that is characterized by bone fragility and normal sclerae and has material basis in dominantly inherited mutations in the COL1A1 gene on chromosome 17q21.33 or the COL1A2 gene on chromosome 7q21.3.

Genes annotated directly (2):
- COL1A2 (collagen type I alpha 2 chain): IAGP from ClinVar; IAGP from OMIM; IAGP from ClinVar PMID:12362985; 9 more
- COL1A1 (collagen type I alpha 1 chain): IAGP from ClinVar; IAGP from OMIM; IAGP from ClinVar PMID:10417276; 23 more

Identifier: DOID:0110340
Synonyms: OI4; OI, type IV; osteogenesis imperfecta type IV; osteogenesis imperfecta with normal sclera; osteogenesis imperfecta with normal sclerae
Parent terms: is a autosomal dominant disease; is a osteogenesis imperfecta
